Disease: absence epilepsy
Species: Rattus norvegicus
Database: Alliance of Genome Resources disease annotations
Description: An electroclinical syndrome characterized by the occurrence of generalized onset seizures that cause lapses in awareness, begin and end abruptly, typically last only a few seconds and are associated with abnormal spike-wave discharges as seen by electroencephalogram.
Identifier: DOID:0070309
Synonyms: absence epilepsies; absence seizure; Absence Seizure Disorder; Absence Seizure Disorders; absence seizures; GENERALIZED NON-MOTOR (ABSENCE) SEIZURE
Parent terms: is a electroclinical syndrome
Child terms with annotated genes: childhood electroclinical syndrome (16); adolescence-adult electroclinical syndrome (18)
Evidence codes: IDA direct assay; IEA electronic annotation; IEP expression pattern; IMP mutant phenotype

Associated genes (8):
- Grin2b (glutamate ionotropic receptor NMDA type subunit 2B): implicated, IMP PMID:40827489; IMP (Grin2b<em1Mcwi>) PMID:40827489
- Npy2r (neuropeptide Y receptor Y2): implicated, IMP PMID:17331209
- Drd3 (dopamine receptor D3): marker, IEP PMID:11597777
- Npy1r (neuropeptide Y receptor Y1): implicated, IMP PMID:17331209
- Npy (neuropeptide Y): implicated, IDA PMID:24039965 | implicated via orthology, IEA based on NPY (Hsa)
- Ywhaz (tyrosine 3-monooxygenase/tryptophan 5-monooxygenase activation protein, zeta): marker, IEP PMID:21310218
- Cacna1a (calcium voltage-gated channel subunit alpha1 A): implicated via orthology, IEA based on cacna1aa (Dre)
- Npy5r (neuropeptide Y receptor Y5): implicated, IMP PMID:17331209

Further genes annotated to more specific terms (32):
Brd2 Cacna1h Cacng2 Cacng3 Cilk1 Clcn2 Cntn2 Dgkd Efhc1 Gabra1 Gabrb3 Gabrg2 Glud1 Grik1 Hcn1 Htr7 Kcna1 Kcnj10 Lgi1 Lgi4 Lig1 Marchf6 Mmp9 Nefh Prkd1
Rapgef2 Samd12 Slc2a1 Stard7 Tbc1d24 Tnrc6a Yeats2
